Gene set: Nystagmus 3 congenital autosomal dominant
Species: Homo sapiens
Database: Enrichr library Rare Diseases AutoRIF ARCHS4 Predictions
Set type: genes associated with a disease
Resource: https://amp.pharm.mssm.edu/geneshot/

Genes (200):
KCNMA1, ARHGAP5, SV2B, BRWD1, ANKRD34C, KIAA1549L, NDNF, TPD52, NOL3, PREPL, ST8SIA3, GABRB2, GRID2, MANSC4, LCNL1, MICU3, SPOCK1, BTBD8, KCNAB1, HCG4B, IQCK, CPE, ATP2B2, SLC39A13, DNAJC6,
IL20RA, PTPRN2, NPTN, SLC1A2, NR1D1, GABRG2, PAPSS2, SLC4A4, ARHGEF37, FNIP1, ATRNL1, GLIS1, CNTN3, TMED6, MCHR1, ZHX3, COL4A4, GLIS3, CNTNAP1, TOMM70, RAP1GAP, MXRA7, EAF1, KCNK1, SNCG,
TRPC3, FAM219A, SLC25A23, TMEM184B, HYCC2, PVALB, AC010731.6, OGDHL, HTR5A, SHISAL2B, PTGDS, KRT222, HCN1, MGARP, GLRB, IAPP, GNAO1, WSB2, FAIM2, SUSD4, EFCAB7, GOLT1A, ATP1B1, WSCD2, RAB11FIP5,
PEBP1, RRAGD, KCNA1, SLC30A8, GABRA1, SCGN, SH3GL2, WASHC3, ENPP5, SCRN1, KCTD8, SLC24A2, MBNL2, PCSK1, PNPO, FAM120B, MAP7D2, OR6R2P, TGFBR3, SAMD12, CA8, ZNF483, TKTL1, CTIF, NR1D2,
KCNIP4, COL8A2, DNM3, CHN1, C11orf87, CALB1, CASR, SPRYD3, PFKFB2, PTPRR, PRKCG, GNAS, PLPPR4, ASAP1, YWHAH, SAMD4A, ETNPPL, GNG13, PTPRN, HIPK2, RP11-804H8.5, SLC6A17, PCP2, G6PC2, SCG5,
KCNA2, LMBRD2, ALDOC, TMEM114, AMIGO1, PDX1, CDCP1, ASPH, SYNJ2, PRNP, NPTX1, ADCYAP1, FXYD2, RP11-93I21.2, SNAP25, SMIM43, WFS1, TMOD2, GAD2, BICD2, RTN4, IGIP, DIPK1B, COL4A3, FGF10,
RP11-347C12.1, EDN3, CA12, EPB41L1, ABCC8, LONRF2, RASGRF1, SYT7, MAP1A, PCP4, AJAP1, SLC12A5, GABRA4, AHCYL1, KCNC1, PRUNE2, IDS, CBX6, PTPRM, TSPYL1, PCLO, CACNA1G, TEF, STX1A, RGS7BP,
GRIN2A, MAFA, MYOC, PEX5L, FZD8, SYNJ1, SNX25, GRM1, STK35, INS-IGF2, AKAP11, FBXO17, ERO1B, QPCT, PSD3, SPINK6, WNT4, YWHAE, HADH, HS6ST3, LRP11, SLC4A10, KCNK16, HSPA4, WASHC2A
